microRNA set: RPS6P16
Species: Homo sapiens
Database: miEAA, NPInter mature

microRNAs (4):
hsa-miR-378c hsa-miR-378a-5p hsa-miR-422a hsa-miR-129-5p
